Organism: Homo sapiens
Source: Enrichr library lncHUB lncRNA Co-Expression
Set type: genes whose expression correlates most with the named gene across public RNA-seq samples
Resource: https://amp.pharm.mssm.edu/lnchub/

Genes (100):
AKR1B1 ALKAL2 AMHR2 ANKDD1A AS3MT ASB4 ASH2L ATP2B3 BORCS7-ASMT C1QTNF8 C2CD2 CBLN3 CCBE1 CCDC69 CLEC4M CLRN1 CSDC2 CTSA CYB5B CYP11A1 CYP11B1 CYP17A1 CYP21A2 DAND5 DBP
DHCR24 DLK1 EDA ELP1 FAM43B FCN2 FDX1 FDXR FLYWCH2 GNPTG GRAMD1B GRPEL1 GSTA3 HMGCR IKZF4 ING2 INHA KCNA4 KCNK3 KLHDC8B LILRB5 LONP1 MAMSTR MAP3K15 MBOAT7
MED25 MGARP MSMO1 MTRNR2L10 MTRNR2L5 MYBPC3 NAALAD2 NDUFC1 NPTX2 NR0B1 NR5A1 PEBP1 PEG3 PELO PHETA1 PLBD2 PORCN PRKACA REXO1 RNASE11 SCARB1 SERPINA5 SGSH SIGLEC11 SIMC1
SLC41A3 SLC8B1 SMIM10L2A SMIM10L2B SNCG SOAT1 SPMIP5 SRRM3 STAR SULT2A1 TAFA4 TBX3 TCEAL9 TMEM266 TMEM52 TRPC5OS TSPYL2 UBE2B WHRN ZDHHC19 ZNF189 ZNF275 ZNF641 ZNF75D ZNF836

Gene list: LEMD1-AS1
